# Kpr Vs Kp 1.5Fc Up-Reg

Organism: Homo sapiens
Source: Enrichr library Enrichr Users Contributed Lists 2020
Set type: gene lists contributed by users
Resource: https://maayanlab.cloud/Enrichr

Genes (93):
- PCDHB6 (protocadherin beta 6)
- ALCAM (activated leukocyte cell adhesion molecule)
- MND1 (meiotic nuclear divisions 1)
- KCNAB1 (potassium voltage-gated channel subfamily A regulatory beta subunit 1)
- LYPD5 (LY6/PLAUR domain containing 5)
- CCDC80 (coiled-coil domain containing 80)
- MXD3 (MAX dimerization protein 3)
- TNC (tenascin C)
- DNAJC6 (DnaJ heat shock protein family (Hsp40) member C6)
- FGFR4 (fibroblast growth factor receptor 4)
- KCNIP2 (potassium voltage-gated channel interacting protein 2)
- CASP4 (caspase 4)
- MMRN1 (multimerin 1)
- RAPH1 (Ras association (RalGDS/AF-6) and pleckstrin homology domains 1)
- ACTG2 (actin gamma 2, smooth muscle)
- MFAP5 (microfibril associated protein 5)
- DDX11L8 (DEAD/H-box helicase 11 like 8 (pseudogene))
- BOC (BOC cell adhesion associated, oncogene regulated)
- NRG2 (neuregulin 2)
- EGR1 (early growth response 1)
- MEST (mesoderm specific transcript)
- MID1 (midline 1)
- CTPS2 (CTP synthase 2)
- KCNK1 (potassium two pore domain channel subfamily K member 1)
- ARHGEF33 (Rho guanine nucleotide exchange factor 33)
- RBBP9 (RB binding protein 9, serine hydrolase)
- DDX12P (DEAD/H-box helicase 12, pseudogene)
- TSPYL4 (TSPY like 4)
- ADAM33 (ADAM metallopeptidase domain 33)
- CNOT12 (CCR4-NOT transcription complex subunit 12)
- XPO7 (exportin 7)
- CELF2 (CUGBP Elav-like family member 2)
- MYCN (MYCN proto-oncogene, bHLH transcription factor)
- ARHGAP29 (Rho GTPase activating protein 29)
- PPP1R12B (protein phosphatase 1 regulatory subunit 12B)
- DDR2 (discoidin domain receptor tyrosine kinase 2)
- PROKR2 (prokineticin receptor 2)
- UBE3A (ubiquitin protein ligase E3A)
- FGF2 (fibroblast growth factor 2)
- BGN (biglycan)
- MYH11 (myosin heavy chain 11)
- CCL2 (C-C motif chemokine ligand 2)
- FATE1 (fetal and adult testis expressed 1)
- VAT1L (vesicle amine transport 1 like)
- SRPX (sushi repeat containing protein X-linked)
- TSHZ2 (teashirt zinc finger homeobox 2)
- ELOVL7 (ELOVL fatty acid elongase 7)
- PTPRB (protein tyrosine phosphatase receptor type B)
- GPR26 (G protein-coupled receptor 26)
- ZFP57 (ZFP57 zinc finger protein)
- GSX1 (GS homeobox 1)
- MXD1 (MAX dimerization protein 1)
- ADAMTS3 (ADAM metallopeptidase with thrombospondin type 1 motif 3)
- COL16A1 (collagen type XVI alpha 1 chain)
- CPNE1 (copine 1)
- ENTPD8 (ectonucleoside triphosphate diphosphohydrolase 8)
- THAP7 (THAP domain containing 7)
- RTN1 (reticulon 1)
- CCL7 (C-C motif chemokine ligand 7)
- TSPAN8 (tetraspanin 8)
- LY75 (lymphocyte antigen 75)
- CACNA1F (calcium voltage-gated channel subunit alpha1 F)
- RELB (RELB proto-oncogene, NF-kB subunit)
- CASP5 (caspase 5)
- PDZD2 (PDZ domain containing 2)
- EDN1 (endothelin 1)
- LY75-CD302 (LY75-CD302 readthrough)
- ZFPM2 (zinc finger protein, FOG family member 2)
- NFIX (nuclear factor I X)
- SCARF2 (scavenger receptor class F member 2)
- BMP4 (bone morphogenetic protein 4)
- ABCA9 (ATP binding cassette subfamily A member 9)
- DDX11 (DEAD/H-box helicase 11)
- CYS1 (cystin 1)
- CPA1 (carboxypeptidase A1)
- PTPRD (protein tyrosine phosphatase receptor type D)
- NIT1 (nitrilase 1)
- CPA2 (carboxypeptidase A2)
- CHRD (chordin)
- DPYSL5 (dihydropyrimidinase like 5)
- OBSL1 (obscurin like cytoskeletal adaptor 1)
- PCP4L1 (Purkinje cell protein 4 like 1)
- PLAGL1 (PLAG1 like zinc finger 1)
- TOMM40L (translocase of outer mitochondrial membrane 40 like)
- TNFRSF19 (TNF receptor superfamily member 19)
- ELN (elastin)
- CCBE1 (collagen and calcium binding EGF domains 1)
- THUMPD1 (THUMP domain 1 NAT10 acetyltransferase adaptor)
- DPP4 (dipeptidyl peptidase 4)
- ZDHHC2 (zDHHC palmitoyltransferase 2)
- SPAG5 (sperm associated antigen 5)
- RUNDC3B (RUN domain containing 3B)
- IL2 (interleukin 2)
